# NRF1 (nuclear respiratory factor 1)

Organism: Homo sapiens
Source: ChEA3 tissue library, brain
Content: genes co-expressed with the factor in samples of this tissue

Co-expressed genes (300):
RP11-1037D22.1, RP11-735A19.3, HMGB1P23, CDK5RAP3, RPA2P2, SNRNP200, PHKG2, BCAP31, TUBG2, ALOX12P1, RP11-674E16.1, SLC25A1P5, RP5-905H7.10, CTD-3035D6.1, TNRC18P3, NAB2, JOSD2, MTCO3P11, PFKFB4, RPL31P52, ANKS3, RPL7P32, TECR, OVOL2, AC021876.4,
CINP, FPR3, RPA1, LBHD1, RP11-87O11.1, E2F2, WASF4P, VOPP1, MPND, UBE2L6, LAMB2, ZSCAN29, AACS, AP000705.8, MFSD2A, SLC17A5, ARHGEF39, ITIH4, SEPHS1P6, FAAP100, NR2E1, CCDC77, XYLT2, LINC00933, INSL4,
PHF1, RP11-115A15.2, POLN, PDE3B, GPR160, RP11-886H22.1, SMPD4P2, MTOR, CABLES2, TTI1, ARAP1, MPDZ, NCAPD3, AGBL2, SEMA4B, MAPK4, DUX4L28, GTSF1, LGALS12, BTNL8, IFNW1, BSND, HLCS, TRMT10B, CYP27C1,
ADAM3A, RP5-1063M23.3, EIF4A1P11, SYCP2L, CTD-2301A4.3, KDM6A, TBCD, NPIPA5, SLC22A25, CTC-559E9.13, SMG1P4, ARGFXP2, HEY1, SOX9, DEPDC5, SDHAP3, RPA2, RP11-646I6.3, GADL1, CLEC16A, CTCFL, KIF4A, SLC25A28, PRDM14, EFCAB3,
CA13, PBRM1, GCNT2, CLN6, ZNF536, LGALS17A, ZBTB48, UGT2A1, RP11-164C12.1, AMD1P4, ANKLE1, CENPI, PABPC1L, GMEB1, MLKL, CTD-3006G17.2, ADGB, CNOT9, B3GALNT2, VN1R2, DHX16, CHP2, CAMKV, FBXO7, AC240274.1,
FOXN3, NOTO, EFCAB5, ZNF519P3, CREB5, PARP15, TECRL, RP11-366M4.17, ADPRM, TGM5, SLC22A11, RP11-228M15.1, FOXG1, XCR1, CATSPERG, ABCF2, ACTG1P9, ARHGEF38, AP002962.1, RP11-475E11.9, HDGFP1, TIGD1, LINC02898, AKR1B15, ZNF98,
ACER1, SIN3A, SRGAP3, EPHA1, SON, IPPK, KHDC1L, VNN3P, UPF3AP3, BACH2, TRAPPC3L, DHRS2, SYNE2, WFDC11, RPL31P15, RBM4, RDH16, IYD, SDK1, PRELID2, CTD-2014N11.1, RTL6, QTGAL, RP11-286N22.8, ATP6V0D2,
PLK4, SPIRE2, SAA3P, AC005336.4, SSBP2, LEP, RP11-69I13.1, FNDC10, MUC21, RP11-274B21.2, RP11-797H7.1, HLX, TENT2, SIGLEC10, ZC3H11D, JMJD7-PLA2G4B, GLB1L3, SPC24, RP11-678L1.1, CYSLTR2, PPM1D, AGMO, MCTP2, HMGN2, CHKB,
HAAO, SPATA21, ZNF789, RP11-259P15.4, GSDMB, TG, IPO9, NECTIN4, CERKL, USHBP1, PLA2G4B, HPS4, RP1-76C18.1, FZD8, SPATA6L, DCTN5, FARP1, NUSAP1, AC008072.1, UHRF2, RMI1, SMO, KMT2C, HMGB2, SNX5,
BEND3, PRRG4, CHCHD5, FGD2, ARX, WDR48, AC244489.1, FANCB, FBXL20, ZNF221, MAPKAPK3, NDC80, CHERP, JMJD1C, OR6R1P, NXNL2, IL27RA, ST3GAL6, CFAP69, THOC2, AL023806.1, DYNAP, PIAS3, RP11-606M12.1, MIR9-1HG,
KIR3DX1, TMEM236, MPPED2, IARS2P1, NFAM1, RP11-453N18.1, MYL6P5, CTD-2349B8.1, RAD51B, ZNF250, FAM163A, TLE6, RP11-34P13.15, CTD-2554C21.2, RP11-74M13.4, MAN2C1, B3GNT3, SVEP1, SLC49A4, PPP1R3E, PPP4R1, ZNF117, DUSP10, ARHGAP15, CHRM5,
TMEM131L, IFT81, AC006042.8, RP11-287D1.3, KCNA7, ACSM2B, RP11-113K21.1, IRGM, PDE6A, ZNF578, GSTM2, SREK1, WIZP1, PIGO, CCDC197, C4BPB, POLR2J3, AC004813.1, GFI1B, LCN15, KAT6B, ALG10B, IMPDH2, ADH4, TAS2R41
